Set: negative regulation of secretion (GO:0051048)
Species: Drosophila melanogaster
Database: FlyEnrichr library GO Biological Process GeneRIF
Set type: genes linked to the term through PubMed papers that mention both

Genes (13):
Cbl CecA1 CenG1A Dad dpp Frq1 Frq2 fz rho scw Tis11 Ubx yki
